Disease: Gallbladder adenocarcinoma
Species: Homo sapiens
Database: DisGeNET, all sources
UMLS: C0279651
Class: Neoplastic Process

Score below 0.1, mostly text-mined (53):
ERBB2, TP53, TXNDC12, ALDH1A1, CCND1, BCL2, BCL6, BRAF, CD59, CDC6, CDKN2A, EGFR, GDF9, SFN, HIF1A, ILK, JAK2, CD82, KISS1, KRAS, KRT17, MCAM, MCM2, MIF, ABCC1,
MSI1, MUC1, MUC2, NT5E, ROR2, OGG1, PRDX1, RPE65, SOAT1, TSG101, TYK2, UVRAG, VDR, WNT5A, XPC, TP63, PROM1, MTA1, ABCG2, HTATIP2, CKAP4, PEG10, DKK3, MARCKSL1, WLS,
AKT1S1, MIR34A, H3P10
